GO term: epithelial tube morphogenesis
Species: Gallus gallus
Database: Gene Ontology annotations
Description: The process in which the anatomical structures of a tube are generated and organized from an epithelium. Epithelial tubes transport gases, liquids and cells from one site to another and form the basic structure of many organs and tissues, with tube shape and organization varying from the single-celled excretory organ in Caenorhabditis elegans to the branching trees of the mammalian kidney and insect tracheal system.
Identifier: GO:0060562
Parent terms: is a morphogenesis of an epithelium; is a tube morphogenesis
Child terms with annotated genes: embryonic heart tube morphogenesis (22); branching morphogenesis of an epithelial tube (24); endothelial tube morphogenesis (4); renal tubule morphogenesis (25); otic vesicle morphogenesis (2); metanephric tubule morphogenesis (3); epithelial tube formation (35); nephric duct morphogenesis (5)
Aspect: biological process
Evidence codes: IEA electronic annotation

Genes annotated directly: involved in, IEA (4):
- BMP4 (bone morphogenetic protein 4)
- KDR (kinase insert domain receptor)
- PRKX (protein kinase cAMP-dependent catalytic subunit PRKX)
- SLIT2 (slit guidance ligand 2)

Further genes annotated to more specific terms (84):
FGF10 BMP7 PHACTR4 GDNF MTHFD1 VASP TBX20 GATA3 COL4A1 SCRIB RYR2 PKD1 IRX2 WNT11 FGF1 CTSZ TGFB2 TCF21 LGR4 DLL1 WNK4 CCDC103 DNAAF1 NOTCH2 GATA4
PROX1 PLXNB2 PAX2 CDH7 IRX1 ZIC3 NOTCH1 VANGL2 DEAF1 OSR1 NPHP3 SIM1 LOC107049953 DVL1 ASB2 TBX2 KLHL3 CDH2 A0A8V0XTP1 NOG KIF26B TIE1 CTSH IHH TMEM59L
LHX1 RALA BSG GRHL3 TCAP MTHFD1L CCDC40 ALDH1A2 PAK1 PODXL TRAF6 ATVR1 HS3ST3A1 SOX9 WT1 GREM1 CTNNB1 LRP2 A0A8V1A7R6 KDM2B HES1 SEMA3E SMO PITX2 CER1
SFRP2 DLL4 PRICKLE1 PTCH1 CCDC39 BMP5 RBPJ GDF2 ETS2
